Compound: PD183300
Species: Homo sapiens
Database: Probes & Drugs

Targets (16):
- GABRA1 (gamma-aminobutyric acid type A receptor subunit alpha1): biochemical pActivity 5.0
- GABRA2 (gamma-aminobutyric acid type A receptor subunit alpha2): biochemical pActivity 5.0
- GABRA3 (gamma-aminobutyric acid type A receptor subunit alpha3): biochemical pActivity 5.0
- GABRA4 (gamma-aminobutyric acid type A receptor subunit alpha4): biochemical pActivity 5.0
- GABRA5 (gamma-aminobutyric acid type A receptor subunit alpha5): biochemical pActivity 5.0
- GABRA6 (gamma-aminobutyric acid type A receptor subunit alpha6): biochemical pActivity 5.0
- GABRB1 (gamma-aminobutyric acid type A receptor subunit beta1): biochemical pActivity 5.0
- GABRB2 (gamma-aminobutyric acid type A receptor subunit beta2): biochemical pActivity 5.0
- GABRB3 (gamma-aminobutyric acid type A receptor subunit beta3): biochemical pActivity 5.0
- GABRD (gamma-aminobutyric acid type A receptor subunit delta): biochemical pActivity 5.0
- GABRE (gamma-aminobutyric acid type A receptor subunit epsilon): biochemical pActivity 5.0
- GABRG1 (gamma-aminobutyric acid type A receptor subunit gamma1): biochemical pActivity 5.0
- GABRG2 (gamma-aminobutyric acid type A receptor subunit gamma2): biochemical pActivity 5.0
- GABRG3 (gamma-aminobutyric acid type A receptor subunit gamma3): biochemical pActivity 5.0
- GABRP (gamma-aminobutyric acid type A receptor subunit pi): biochemical pActivity 5.0
- GABRQ (gamma-aminobutyric acid type A receptor subunit theta): biochemical pActivity 5.0
